positive regulation of protein kinase D signaling (GO:1903572)
Mus musculus, miEAA, GO Annotations indirect mature

microRNAs (20):
mmu-miR-20a-5p mmu-miR-16-5p mmu-miR-17-5p mmu-miR-29b-3p mmu-miR-146a-5p mmu-miR-362-3p mmu-miR-106a-5p mmu-miR-499-5p mmu-miR-20b-5p mmu-miR-15a-5p mmu-miR-340-5p mmu-miR-329-3p mmu-miR-150-5p mmu-miR-466i-3p mmu-miR-381-3p mmu-miR-93-5p mmu-miR-466f-3p mmu-miR-539-3p mmu-miR-17-3p mmu-miR-126a-3p
